Organism: Homo sapiens
Source: Harmonizome dataset TISSUES Text-mining Tissue Protein Expression Evidence Scores
Set type: tissue
Association: protein-tissue associations from automated text-mining of biomedical literature
Measurement: association by text-mining

Genes (204):
CALCA, TAC1, TRPV1, NPS, NGF, POU4F1, P2RX3, TRPA1, HTR1F, TRPM8, NPY, RAMP1, KCTD16, BDNF, NTF3, MAGEE2, GAL, MBD1, VIP, KCNK18, TACR1, NTF4, CALCRL, ATF3, GDNF,
FOS, POU4F2, PAX3, CACNA1A, IARS1, PVALB, TRPV4, SCN11A, P2RX2, MEGF8, TRPV2, TRPV3, NGFR, SCN10A, SST, RNASEL, ASIC3, TH, SEMA3A, ADCYAP1, NRTN, HTR1B, SNAP25, ANK1, NRP2,
GABRA6, CHAT, USO1, HCN1, ROBO2, F2RL1, CALB1, EYA2, HCN2, NRP1, KCNA4, HTR1D, DNAJC28, P2RX1, KNG1, IFT122, KCNJ10, NTRK1, SEMA3F, CALB2, SLC17A7, NXN, KCNK13, LZTS2, KCNK4,
FAT1, HIVEP3, DECR1, KCTD12, SEMA7A, PRKCSH, ASIC2, RUNX3, ALB, NEUROG1, CNR1, IGLL5, GYPC, CCK, EFNA2, ONECUT2, TGIF2, DBH, HOXA2, GFAP, PLAAT5, IFNA1, AIF1, AEN, EYA4,
EPHA3, CHRNA4, ISL1, SCUBE1, PTP4A2, GFRA1, DEFA4, HSPB8, HS3ST1, HTR3A, RBFOX3, HVCN1, GLB1, EFNA4, IRX4, OPRM1, KCNA1, PDE8A, SNCG, PENK, GAP43, LMLN, BMP4, PLXNA3, CNGA4,
PRSS12, TACR2, ACHE, SP3, EPHA8, GNAZ, PSAP, DLAT, NEUROD4, DUSP6, CEMP1, SHANK1, EDNRA, PRNP, EIF2AK3, CAMKV, SLC17A6, PLCB3, CUX2, PDE11A, JUN, ACKR1, HIPK2, CXCL10, POU4F3,
TAC4, PNOC, CD151, HRH3, EIF2AK1, HCN4, IL1B, CPSF4, GLRA2, MAP2K6, FOXRED1, PLXNA4, HRH1, HCN3, CXCL9, HMOX2, GABBR1, P2RX4, SCN9A, SPAG11A, PITX1, PTPRG, ST6GALNAC1, MIR10A, RUNX1,
GRIK1, CHAD, SHANK2, CASP3, CNGA2, SPON1, CNGA3, PDE9A, B3GAT1, MAN2B1, GAD2, SPAG11B, PFAS, MAPK3, NAV1, KCNK10, SNAP23, ESRRG, SCG2, RCOR1, SCN3A, GJD2, FGFR4, RET, ELAVL3,
SHANK3, EFNA3, NPY2R, IAPP

Set: cranial ganglion
